Organism: Homo sapiens
Source: Probes & Drugs

Targets (4):
- DNAPOL: inhibitor
- LMNA (lamin A/C): biochemical pActivity 6.35
- RPL23A (ribosomal protein L23a): biochemical pActivity 6.82
- TK1 (thymidine kinase 1): inhibitor

Compound: EDOXUDINE
